Organism: Homo sapiens
Source: Rat Genome Database disease ontology annotations
Evidence codes: IAGP association of genotype and phenotype; ISO sequence orthology; ISS sequence or structural similarity

Genes annotated directly (10):
- ATP2A2 (ATPase sarcoplasmic/endoplasmic reticulum Ca2+ transporting 2): ISO PMID:23997093
- BAX (BCL2 associated X, apoptosis regulator): treatment, ISO PMID:27131981
- BCL2 (BCL2 apoptosis regulator): treatment, ISO PMID:27131981
- FADD (Fas associated via death domain): treatment, ISO PMID:27131981
- FAS (Fas cell surface death receptor): ISO PMID:30172001
- LEP (leptin): ISS from MouseDO
- LPL (lipoprotein lipase): treatment, ISO PMID:26996629
- MTTP (microsomal triglyceride transfer protein): IAGP from ClinVar PMID:25741868
- TLR2 (toll like receptor 2): susceptibility, ISO PMID:19841034
- TP53INP1 (tumor protein p53 inducible nuclear protein 1): ISS from MouseDO

Disease: abdominal obesity-metabolic syndrome 1
An abdominal obesity-metabolic syndrome characterized by insulin resistance and hyperinsulinemia, dyslipidemia, essential hypertension, abdominal obesity, glucose intolerance or noninsulin-dependent diabetes mellitus and an increased risk of cardiovascular events.
Identifier: DOID:14221
Synonyms: AOMS1; dysmetabolic syndrome X; metabolic syndrome X
Parent terms: is a abdominal obesity-metabolic syndrome
